Organism: Homo sapiens
Source: Probes & Drugs

Targets (6):
- AMPC: biochemical pActivity 5.55
- HPGD (15-hydroxyprostaglandin dehydrogenase): biochemical pActivity 4.45
- NPC1 (NPC intracellular cholesterol transporter 1): biochemical pActivity 5.6
- RAB9A (RAB9A, member RAS oncogene family): biochemical pActivity 5.45
- SMN1 (survival of motor neuron 1, telomeric): biochemical pActivity 4.45
- TP53 (tumor protein p53): biochemical pActivity 8.0

Compound: PD228327
